Organism: Homo sapiens
Source: ChEA3 tissue library, hematopoietic
Content: genes co-expressed with the factor in samples of this tissue

Co-expressed genes (300):
NEPNP RP5-966M1.5 LDHAL6FP PAN2 SWT1 NXF4 GOLGA8CP FAM8A5P SLC25A51P2 CDY18P WDR95P RP1-241P17.7 CTC-308K20.3 HSDL2 RP11-550I15.1 OR7E55P C6orf52 RP5-1116H23.1 OR7E158P AC105443.2 WDFY1 ANKRD53 SPARCL1 POM121L6P POLR3G
ANKRD29 GAPDHP52 CTD-2012J19.1 CTD-2022H16.1 RP11-885B4.2 INTS8 TRAV8-5 LOXL3 ADH5P2 NRL GOLGA8EP AK8 BSN RP11-390P2.2 RP11-27I1.4 RTP1 LRRC39 B3GALNT1 SLFN5 PLCL1 HMGN2P28 RP11-460N20.3 RP11-15P13.1 TRIM44 STXBP1
OR13C1P LACTBL1 PEX11A IL36RN NACAP7 CXorf38 RPL9P30 GOLGA8H GOLGA8F CTC-232P5.4 TRIM24 ADAM21 DDX11L5 POM121L14P RP11-343C2.10 ZNF197 MCTP2 RP11-368M16.3 IL18BP CIBAR1P1 BMS1P11 RP4-614O4.11 RP11-40C6.2 CR848007.5 CIBAR1
TTC17 RP5-1042K10.12 NIT2 CR769776.3 DCLK3 RP11-809N8.6 AMH SAXO2 CRADD GIMAP1 RPL13AP23 PRH1-PRR4 PET117 BYSL QRSL1 RP1-309K20.6 GNL3LP1 RBM12B AC092159.1 CCDC73 DAP RC3H2 RP11-255E6.5 RALA RFX5
MALT1 RP11-417N10.3 HINFP AC073900.4 PCGF1 TMEM14DP SLC25A27 RP11-647O20.1 MTCH2 AC104306.1 SCGB2A2 SLC38A2 BDP1P MFSD8 ATL2 IDSP1 FAM76A RP11-151H2.3 SMC1A KRTAP13-4 SSBP2 QRSL1P2 GOLGA8IP NR2C2AP PUS3
PITPNB COG4 RP11-212F11.1 EIF2D CAPN8 AC004967.7 PLS3 SMIM22 ZNF226 ZNF728 ERCC6L2 CTD-2561J22.1 RP13-1056D16.2 PDZRN4 ASPSCR1 DYNC1I2P1 RP11-411B10.4 AP1AR SMC6 CCDC117 P2RX7 MGAT5 GOLGA8G RP11-534L6.3 WBP1LP8
UGT2B25P SCAMP1 PHF24 FAM174A SOCS4 FBXL5 TMEM255B MMGT1 NFX1 EEF1AKMT1 GLIPR1L1 TOX3 WHR1 KLHDC1 SPEF2 PTPN4 CDH7 TRAF6 RRAGB CSPG4P5 THYN1 MIA2 ZMAT1 RPL12P21 AC242988.1
RGPD2 HSPE1P27 CH17-39B16.2 ELOA KRABD5 RP13-444K19.1 CDH9 CTC-493P15.2 SV2C RP11-1174L13.2 TSR1 SLC1A4 SATB1 GCNA IMPACT ZNF263 NUDT9 RPL7L1P9 RPL7L1P1 GTF3C2 C17orf58 SLC35E1P1 RP11-128A6.3 DDX11L8 CWF19L2
USP9X ADAM21P1 FOXI3 UPK2 RP11-453N18.1 OTUD7A RPS21P4 SHPRH RP11-516A11.1 F2RL2 AC004754.3 RFTN2 RP13-140E4.1 LGALS14 PDXP CYP3A7 PEBP4 ADGRG6 SETD2 RPL32P29 CCNH MYL10 RP11-1110J8.1 LEF1 RAD17P2
EHBP1 ABLIM1 P4HA2 MSANTD4 HHIP RP11-332L8.1 KIAA1614 HSP90AB3P FPGT ZNF165 GLYATL1 CD164 TRAF6P1 VRK2 CHIAP2 SLC9A1 RP11-265B8.5 RBBP4P1 SCRN3 SPATS2 AC079907.1 SPATA25 FFAR4 UBBP2 TTC5
CCDC146 RP11-1267H10.2 AC007881.4 AC013470.8 IARS2 HSPD1P18 LRRC8E TTLL4 KIAA1549 ZDHHC11 RP11-302K17.3 RAC1P5 FO538757.2 OR7E66P ZNF461 DNAJC24 RP11-330L19.2 LENG1 RPL15 BRIX1 LBHD1 SERPING1 ARSF SPMIP8 PIGN
TERF1P4 ZNF747 MED6 STXBP6 SMN1 CMC1 ZNF559 RPS15AP1 ATP5MC2P1 PIAS2 RP11-134G8.6 AC013429.4 RPL23P11 EEF1A1P31 FMO3 EXOC3L4 ALDOAP2 LAYN MORF4L2 RPL7P10 C9orf153 WBP1LP6 NPAP1 CORIN ZNF451

Transcription factor: ZFP3 (ZFP3 zinc finger protein)
